# EOMES

Organism: Homo sapiens
Source: miEAA, miRTarBase mature

microRNAs (3):
- hsa-miR-106b-5p
- hsa-miR-129-5p
- hsa-miR-7855-5p
